GO term: GPI anchor metabolic process
Species: Macaca mulatta
Database: Gene Ontology annotations
Description: The chemical reactions and pathways involving glycosylphosphatidylinositol anchors, molecular mechanisms for attaching membrane proteins to the lipid bilayer of cell membranes. Structurally they consist of a molecule of phosphatidylinositol to which is linked, via the C-6 hydroxyl of the inositol, a carbohydrate chain. This chain is in turn linked to the protein through an ethanolamine phosphate group, the amino group of which is in amide linkage with the C-terminal carboxyl of the protein chain, the phosphate group being esterified to the C-6 hydroxyl of the terminal mannose of the core carbohydrate chain.
Identifier: GO:0006505
Synonyms: glycosylphosphatidylinositol metabolic process; glycosylphosphatidylinositol metabolism; GPI anchor metabolism
Parent terms: is a glycerophospholipid metabolic process; is a glycolipid metabolic process
Child terms with annotated genes: GPI anchor biosynthetic process (26)
Aspect: biological process
Evidence codes: IEA electronic annotation

Genes annotated directly: involved in, IEA (4):
PGAP3 PIGM PIGW PIGX

Further genes annotated to more specific terms (22):
- ARV1 (ARV1 homolog, fatty acid homeostasis modulator)
- CWH43 (cell wall biogenesis 43 C-terminal homolog)
- DPM1 (dolichyl-phosphate mannosyltransferase subunit 1, catalytic)
- MPPE1 (metallophosphoesterase 1)
- PGAP2 (post-GPI attachment to proteins 2)
- PGAP4 (post-GPI attachment to proteins GalNAc transferase 4)
- PIGA (phosphatidylinositol glycan anchor biosynthesis class A)
- PIGB (phosphatidylinositol glycan anchor biosynthesis class B)
- PIGC (phosphatidylinositol glycan anchor biosynthesis class C)
- PIGF (phosphatidylinositol glycan anchor biosynthesis class F)
- PIGG (phosphatidylinositol glycan anchor biosynthesis class G)
- PIGH (phosphatidylinositol glycan anchor biosynthesis class H)
- PIGK (phosphatidylinositol glycan anchor biosynthesis class K)
- PIGL (phosphatidylinositol glycan anchor biosynthesis class L)
- PIGN (phosphatidylinositol glycan anchor biosynthesis class N)
- PIGO (phosphatidylinositol glycan anchor biosynthesis class O)
- PIGP (phosphatidylinositol glycan anchor biosynthesis class P)
- PIGQ (phosphatidylinositol glycan anchor biosynthesis class Q)
- PIGS (phosphatidylinositol glycan anchor biosynthesis class S)
- PIGU (phosphatidylinositol glycan anchor biosynthesis class U)
- PIGV (phosphatidylinositol glycan anchor biosynthesis class V)
- PIGZ (phosphatidylinositol glycan anchor biosynthesis class Z)
